Organism: Homo sapiens
Source: miEAA, miRTarBase mature

microRNAs (4):
- hsa-miR-24-3p
- hsa-miR-222-3p
- hsa-miR-615-3p
- hsa-miR-221-3p

microRNA set: CORO1A
